Organism: Mus musculus
Source: miEAA, GO Annotations indirect mature

microRNAs (31):
mmu-miR-1187, mmu-miR-1198-5p, mmu-miR-125b-5p, mmu-miR-126a-3p, mmu-miR-126a-5p, mmu-miR-128-3p, mmu-miR-181a-5p, mmu-miR-181d-5p, mmu-miR-185-5p, mmu-miR-18a-5p, mmu-miR-1943-5p, mmu-miR-199a-3p, mmu-miR-210-3p, mmu-miR-27a-3p, mmu-miR-27b-3p, mmu-miR-30c-5p, mmu-miR-324-3p, mmu-miR-3473a, mmu-miR-34b-5p, mmu-miR-450b-5p, mmu-miR-452-5p, mmu-miR-466a-5p, mmu-miR-466d-5p, mmu-miR-466e-5p, mmu-miR-466i-5p,
mmu-miR-466k, mmu-miR-466l-5p, mmu-miR-466p-5p, mmu-miR-511-3p, mmu-miR-882, mmu-miR-9-5p

microRNA set: positive regulation of CD8-positive, alpha-beta T cell differentiation (GO:0043378)
